amino acid:sodium symporter activity
Gallus gallus, Gene Ontology annotations

Enables the transfer of a solute or solutes from one side of a membrane to the other according to the reaction: amino acid(out) + Na+(out) = amino acid(in) + Na+(in).

Identifier: GO:0005283
Synonyms: sodium/excitatory amino acid symporter activity; sodium:amino acid symporter activity
Parent terms: is a amino acid:monoatomic cation symporter activity; is a solute:sodium symporter activity
Child terms with annotated genes: neutral L-amino acid:sodium symporter activity (4); proline:sodium symporter activity (3); gamma-aminobutyric acid:sodium:chloride symporter activity (6); neutral, basic amino acid:sodium:chloride symporter activity (1); glutamate:sodium symporter activity (5); alanine:sodium symporter activity (2); neutral L-amino acid:sodium:chloride symporter activity (1)
Aspect: molecular function
Evidence codes: IBA biological aspect of ancestor; IEA electronic annotation; ISS sequence or structural similarity

Genes annotated directly (3):
- SLC6A9 (solute carrier family 6 member 9): enables, IBA
- SLC38A2 (solute carrier family 38 member 2): enables, ISS
- LOC100859837 (sodium-dependent proline transporter-like): enables, IBA

Genes annotated directly: enables, IEA (5):
- SLC6A1 (solute carrier family 6 member 1)
- SLC38A4 (solute carrier family 38 member 4)
- SLC6A6 (solute carrier family 6 member 6)
- SLC6A13 (solute carrier family 6 member 13)
- SLC6A11 (solute carrier family 6 member 11)

Further genes annotated to more specific terms (11):
- SLC1A7 (solute carrier family 1 member 7)
- SLC1A1 (solute carrier family 1 member 1)
- SLC6A15 (solute carrier family 6 member 15)
- SLC1A2 (solute carrier family 1 member 2)
- SLC6A14 (solute carrier family 6 member 14)
- SLC1A3 (solute carrier family 1 member 3)
- SLC6A18 (solute carrier family 6 member 18)
- SLC6A20 (solute carrier family 6 member 20)
- SLC6A12 (solute carrier family 6 member 12)
- LOC428322 (excitatory amino acid transporter 5-like)
- SLC6A8 (solute carrier family 6 member 8)
